MTRNR2L1 (Homo sapiens): relations recorded in curated interaction databases

MTRNR2L1 interacts with EEF1A1 (BioGRID) [PMID 16583711]; HSP90AA1 (BioGRID) [PMID 16583711]; MPHOSPH8 (BioGRID) [PMID 16583711]; PPA1 (BioGRID) [PMID 16583711]; PRDX1 (BioGRID) [PMID 16583711]; PSMA5 (BioGRID) [PMID 16583711]; TRIM11 (BioGRID) [PMID 12670303]; TRIM2 (BioGRID) [PMID 12670303]; TSFM (BioGRID) [PMID 16583711]; USP40 (BioGRID) [PMID 35605301].